positive regulation of chemokine-mediated signaling pathway
Rattus norvegicus, Gene Ontology annotations

Any process that increases the rate, frequency or extent of a chemokine-mediated signaling pathway.

Identifier: GO:0070101
Synonyms: positive regulation of chemokine-mediated signalling pathway
Parent terms: is a positive regulation of cytokine-mediated signaling pathway; is a positive regulation of G protein-coupled receptor signaling pathway; is a regulation of chemokine-mediated signaling pathway
Regulates: positively regulates chemokine-mediated signaling pathway
Child terms with annotated genes: positive regulation of C-C chemokine receptor CCR7 signaling pathway (1)
Aspect: biological process
Evidence codes: ISO sequence orthology

Genes annotated directly (2):
- Edn1 (endothelin 1): acts upstream of, ISO
- Hif1a (hypoxia inducible factor 1 subunit alpha): acts upstream of, ISO

Further genes annotated to more specific terms (1):
- Trem2 (triggering receptor expressed on myeloid cells 2)
